GO term: proteasome complex
Species: Candida dubliniensis CD36
Database: Gene Ontology annotations
Description: A large multisubunit complex which catalyzes protein degradation, found in eukaryotes, archaea and some bacteria. In eukaryotes, this complex consists of the barrel shaped proteasome core complex and one or two associated proteins or complexes that act in regulating entry into or exit from the core.
Identifier: GO:0000502
Synonyms: proteasome
Parent terms: is a intracellular protein-containing complex; is a endopeptidase complex
Child terms with annotated genes: proteasome core complex (14); proteasome accessory complex (5)
Aspect: cellular component
Evidence codes: IEA electronic annotation

Genes annotated directly: part of, IEA (4):
CD36_53050 RPN1 RPN2 RPN3

Further genes annotated to more specific terms (18):
CD36_23110, CD36_42350, CD36_52050, PRE1, PRE10, PRE2, PRE3, PRE5, PRE6, PRE8, PRE9, PUP1, PUP2, PUP3, RPN10, RPN8, RPT2, SCL1
